# regulation of cholesterol efflux

Organism: Homo sapiens
Source: Harmonizome dataset GO Biological Process Annotations 2025
Set type: biological process
Association: gene-biological process associations from curated gene annotations
Measurement: association by literature curation

Any process that modulates the frequency, rate or extent of cholesterol efflux. Cholesterol efflux is the directed movement of cholesterol, cholest-5-en-3-beta-ol, out of a cell or organelle. (Gene Ontology, GO_0010874)

Genes (33):
- SHH (sonic hedgehog signaling molecule)
- ADIPOQ (adiponectin, C1Q and collagen domain containing)
- NR1H2 (nuclear receptor subfamily 1 group H member 2)
- TTC39B (tetratricopeptide repeat domain 39B)
- CES1 (carboxylesterase 1)
- TREM2 (triggering receptor expressed on myeloid cells 2)
- ABCA8 (ATP binding cassette subfamily A member 8)
- SREBF2 (sterol regulatory element binding transcription factor 2)
- ABCA12 (ATP binding cassette subfamily A member 12)
- CETP (cholesteryl ester transfer protein)
- PPARG (peroxisome proliferator activated receptor gamma)
- NAXE (NAD(P)HX epimerase)
- SIRT1 (sirtuin 1)
- NFKB1 (nuclear factor kappa B subunit 1)
- PON1 (paraoxonase 1)
- PLTP (phospholipid transfer protein)
- APOA1 (apolipoprotein A1)
- LAMTOR1 (late endosomal/lysosomal adaptor, MAPK and MTOR activator 1)
- CAV1 (caveolin 1)
- GPS2 (G protein pathway suppressor 2)
- ZDHHC8 (zDHHC palmitoyltransferase 8)
- PLA2G10 (phospholipase A2 group X)
- ABCA7 (ATP binding cassette subfamily A member 7)
- ABCA3 (ATP binding cassette subfamily A member 3)
- YJEFN3 (YjeF N-terminal domain containing 3)
- NR1H3 (nuclear receptor subfamily 1 group H member 3)
- EEPD1 (endonuclease/exonuclease/phosphatase family domain containing 1)
- C1D (C1D nuclear receptor corepressor)
- RXRA (retinoid X receptor alpha)
- APOE (apolipoprotein E)
- ABCA5 (ATP binding cassette subfamily A member 5)
- ABCA2 (ATP binding cassette subfamily A member 2)
- PTCH1 (patched 1)

Link: http://amigo.geneontology.org/amigo/term/GO:0010874
